# PD133384

Organism: Homo sapiens
Source: Probes & Drugs

Targets (5):
- DRD1 (dopamine receptor D1): cellular pActivity 6.1
- DRD2 (dopamine receptor D2): cellular pActivity 8.89
- DRD3 (dopamine receptor D3): cellular pActivity 9.24
- DRD4 (dopamine receptor D4): cellular pActivity 8.92
- HTR2A (5-hydroxytryptamine receptor 2A): cellular pActivity 5.92
